Gene list: negative regulation of cell growth (GO:0030308)
Species: Drosophila melanogaster
Database: FlyEnrichr library GO Biological Process 2018
Set type: genes annotated to a Gene Ontology biological process

Genes (14):
bif, btl, cic, FarO, fkh, foxo, gig, Mnt, Pten, SCCRO3, Sesn, sima, spidey, Tsc1
